# FOXP3 (forkhead box P3)

Organism: Homo sapiens
Source: TransmiR v3, literature

Activated microRNAs (8):
- hsa-mir-199a-1: A549, ChIP; PMID 31754335
- hsa-mir-146a: PMID 25712342
- hsa-mir-155: PMID 19144316, 19234151, 20209161, 21743493
- hsa-mir-198: HEK-293T, ChIP, ChIP-seq; PMID 30378283
- hsa-mir-7: PMID 21743493
- hsa-mir-183: PMID 22705645
- hsa-mir-146b: PMID 25712342
- hsa-mir-150: HEK-293T, Luciferase reporter assay; PMID 33723215

Repressed microRNAs (2):
- hsa-mir-187: HEK-293T, Luciferase reporter assay; PMID 37531206
- hsa-mir-142: PMID 19098714
